# ESR1 (estrogen receptor 1) (part 9 of 12)

Organism: Homo sapiens
Source: UniBind robust binding sites
Method: ChIP-seq peaks with a well-placed motif match, within 1000 bases of a transcription start site; from most of the collection's experiments

Genes with a site, most supported first, continued:
STX17, ENSG00000255145, ACTG1P19, SVEP1, ZNF883, ENSG00000291094, SNORA70C, RPL10P3, ENSG00000233516, BRINP1, PTGS1, ENSG00000236643, RNU4-82P, ST6GALNAC6-1, BBLN, URM1, PHYHD1, AIF1L, CEL, SARDH, AL669970.2, MIR3689C, ENSG00000232355, LINC02907, LOC101928525,
CARD9, ENSG00000289701, INPP5E, C9orf163, STPG3-AS1, BX255925.1, ZMYND19, MT-ND3, MT-TG, CRLF2, AKAP17A, ENSG00000285679, SHROOM2, HMGN1P33, ENSG00000225076, ENSG00000229083, FAM9C, MOSPD2, FANCB, ZRSR2, ENSG00000214322, PPEF1, PDHA1, MAP3K15, PDK3,
ENSG00000185638, CASK, JADE3, ENSG00000283743, RNU6-722P, SYP, ENSG00000286181, ENSG00000290184, GAGE2A, CCNB3, ENSG00000270497, HSD17B10, ENSG00000288739, FAAH2, ZXDB, SPIN4, RNA5SP506, IGBP1, TAF1, INGX, NHSL2, CITED1, MAP2K4P1, SLC16A2, MAGT1,
TSPAN6, BEX5, GPRASP3, LL0XNC01-250H12.3, TMEM31, FRMPD3, PRPS1, NXT2, ACSL4, ENSG00000289365, KLHL13, SLC25A43, STEEP1, SOWAHD, UPF3B, MBNL3, LINC00629, RTL8A, SMIM10L2A, IDS, EOLA2-DT, CD99L2, VMA21, AF274853.1, LOC124905237,
ZFP92, IDH3G, SSR4, IRAK1, MIR718, PLXNA3, GAB3, TMLHE, ENSG00000237801, DUX4L18, ENSG00000268903, MTND2P28, AL645608.4, AL645608.1, LOC100288175, AL645608.8, MIR429, MIR200A, AL390719.2, TTLL10-AS1, AL162741.1, MIR6727, MXRA8, ENSG00000274481, FNDC10,
ENSG00000286989, CDK11B, FO704657.1, CDK11A, ENSG00000227775, GABRD, FAAP20, MIR551A, ZBTB48, ENSG00000232848, AL928921.1, PIK3CD, RNU6-37P, CASZ1, MTOR, C1orf167, PDPN, AL357873.1, FHAD1-AS1, LOC124903852, ENSG00000235084, SLC25A34, UQCRHL, RPS16P1, CLCNKB,
ENSG00000291077, LINC03126, LOC107985101, LOC105376805, ENSG00000286898, MFAP2, LINC02783, ENSG00000280222, PLA2G2C, RPS4XP4, CDA, KIF17, IFNLR1, AL445648.1, RUNX3, AL020996.3, SLC30A2, AL391650.2, CATSPER4, TRNP1, AHDC1, SMPDL3B, ATP5IF1, ENSG00000290123, ENSG00000270605,
TMEM200B, AL137076.1, ENSG00000289710, MATN1, COL16A1, KPNA6, CCDC28B, ZBTB8A, TMEM54, AL031602.2, GJB5, AL122010.1, ENSG00000228348, CFAP97P1, AGO1, LOC100128093, ADPRS, EVA1B, ENSG00000284623, LINC02811, ZFP69B, ZFP69B-DT, ENSG00000227538, GUCA2B, MED8,
SZT2, MIR6079, ARTN, SLC6A9, RNF220, NASP, KLHL27, P3R3URF, P3R3URF-PIK3R3, DMBX1, CYP4A22, LINC00853, ENSG00000225506, PDZK1IP1, ENSG00000237180, SLC5A9, RPL21P25, AGBL4-AS1, TXNDC12, ENSG00000233664, ZYG11B, PODN, ENSG00000225675, DMRTB1, SSBP3,
AL445193.2, AC093424.1, FGGY, RN7SL475P, C1orf87, KANK4, RPSAP65, SGIP1, DYNLT5, IL23R, DIRAS3, ENSG00000234383, AL033530.1, LINC01788, NEGR1, ST6GALNAC3, RNU6-161P, AK5, NEXN, NEXN-AS1, GIPC2, PTGFR, AL353651.1, GBP3, GBP4,
AC099063.4, EPHX4, ENSG00000289483, DR1, ENSG00000223745, SLC44A3, ENSG00000288810, ENSG00000280040, PLPPR4, S1PR1, ENSG00000225938, SOD2P1, ENSG00000270342, ENSG00000227832, EEIG2, GSTM4, GSTM2, GSTM1, GSTM5, PROK1, CHIA, AL356387.1, ENSG00000232240, ENSG00000227179, KCND3-IT1,
RPS15P1, ENSG00000236480, RN7SL420P, MAB21L3, LINC02868, ENSG00000227205, NOTCH2, EMBP1, AL592494.2, ENSG00000281571, ENSG00000291242, ENSG00000230832, AC239803.1, PDZK1P1, RNU1-129P, RNVU1-7, NBPF11, RNVU1-2, MIR6077, ENSG00000274265, ENSG00000289614, AC242842.1, ENSG00000284964, ENSG00000290790, H2AC18,
AC242988.1, MRPS21, RN7SL444P, CELF3, LCE3D, RNU6-160P, ENSG00000238279, BX470102.2, CHRNB2, LOC107985206, MIR4258, AL353807.2, MIR6738, RAB25, BGLAP, NES, AL590666.5, SH2D2A, INSRR, FCRL4, ENSG00000236957, LOC105371458, AL138899.1, OR6N1, IFI16,
AIM2, RNA5SP60, OR10J6P, ENSG00000235082, UFC1, MIR5187, MPZ, RRM2P2, RN7SL466P, AL391001.1, ENSG00000234142, STYXL2, MYOCOS, ENSG00000233328, MIR199A2, ENSG00000230630, TNFSF18, ENSG00000237249, LINC01741, CLEC20A, AL160286.3, NPHS2, RNU5F-2P, AL390718.1, MR1,
AL355482.1, ENSG00000226570, ENSG00000235083, B3GALT2, KCNT2, CFH, CFHR4, ENSG00000235748, ENSG00000229220, KIF21B, AL358473.1, PKP1, LMOD1, RNU6-89P, ENSG00000226148, PLEKHA6, ENSG00000225063, RAB7B, AC244034.2, IL19, ENSG00000224260, AL034351.3, RD3, AC105275.1, AL606468.1,
PROX1-AS1, ENSG00000283518, ENSG00000228247, LINC01653, ENSG00000286775, AC096642.2, AL356364.1, IARS2, HDAC1P2, AL360013.3, LOC105372937, AL513314.1, AL359979.1, LOC124900425, ENSG00000289962, LEFTY2, ENSG00000213032, IBA57-DT, OBSCN-AS1, TRIM17, RNA5SP19, RNA5S6, RNA5S17, RN7SKP276, ENSG00000290037,
FAM89A, ENSG00000224436, RN7SL299P, RPS7P3, LOC124904553, AL160408.2, RBM34, ENSG00000289114, GNG4, ENSG00000235371, HEATR1, ACTN2, MIR4428, CHRM3, FMN2, ENSG00000238085, LOC100420879, CEP170, LINC01743, AL390860.1, LOC102724446, OR6R1P, OR2W3, SH3BP5L, MIR3124,
TUBB8, PFKP-DT, AL357833.1, AL355303.2, ENSG00000291045, TUBAL3, LOC105376381, ENSG00000240180, MIR3155A, MIR3155B, LOC105376387, RNA5SP299, PROSER2-AS1, RNU6-1095P, ENSG00000229751, FRMD4A, ENSG00000228312, LOC105376440, SPAG6, ENSG00000279819, AL390961.1, FAM238C, ENSG00000290843, ENSG00000213770, MKX,
AL390866.1, ENSG00000237797, HMGB1P7, ENSG00000234811, CUL2, MTND4P18, ENSG00000229485, ENSG00000290458, CCNYL2, LINC01518, ENSG00000259869, ENSG00000271173, EIF2AP4, ENSG00000275312, OR6D1P, OR13A1, LOC102724323, FAM25EP, PARGP1, TIMM23, ENSG00000263482, BMS1P1, AC245041.2, RPS6P14, AC068898.1,
C10orf53, AGAP6, AL442003.1, ENSG00000232115, AC016396.2, ENSG00000254271, CABCOCO1, MRPL35P2, RPL26P29, RNA5SP319, NPFFR1, TBATA, ENSG00000289592, AC016394.2, ENSG00000213525, AL589863.2, ENSG00000277981, ENSG00000213513, AL450306.1, SFTPA2, ENSG00000234382, MAT1A, ENSG00000231082, GPR15LG, CDHR1,
GRID1-AS2, ENSG00000281974, MIR4678, IFIT1, ENSG00000234043, AL731553.1, ENSG00000234724, OPALIN, SLIT1-AS1, CRTAC1, PITX3, AS3MT, CALHM2, CFAP58, CFAP58-DT, ZDHHC6, VTI1A, ENSG00000225292, ENSG00000234393, AFAP1L2, PNLIPRP3, SPMIP5, HSPA12A-AS1, MIR3663, KCNK18,
RPL12P26, SLC25A18P1, GRK5, ARMS2, ENSG00000270902, FAM53B-AS1, ENSG00000283141, EBF3, SYCE1, AL731769.2, SCGB1C1, PGGHG, ANO9, CDHR5, PANO1, FAM99B, LSP1, CD81-AS1, ENSG00000284639, RNU7-50P, OR55B1P, OR51D1, CNGA4, LOC101927825, LOC124902623,
TPP1, ZNF214, NLRP14, CYB5R2, EIF3F, RIC3, RIC3-DT, LMO1, AC091053.2, NRIP3, NRIP3-DT, AC132192.1, MIR8070, DKK3, LINC02547, ENSG00000256464, ENSG00000279266, ENSG00000289944, GAS2, ENSG00000254594, BBOX1, LOC124902847, AL137224.1, RPL18P8, AC021723.2,
ENSG00000255109, ENSG00000213697, TSPAN18, ENSG00000254427, AC018716.2, RNU5E-10P, AGBL2, ENSG00000254780, MIR3161, ENSG00000255442, ENSG00000254722, ENSG00000255331, MS4A13, MS4A8, LOC101927495, MYRF, MIR6746, AP003306.1, SCGB2A2, SCGB1D4, ZBTB3, MIR6514, ENSG00000271100, RCOR2, DNAJC4,
PYGM, NAALADL1, LOC105369344, ENSG00000277599, FAM89B, RN7SL309P, ENSG00000214659, AP001107.3, BRD9P1, ENSG00000254596, CARNS1, MRGPRF, AP003071.1, ANO1, ENSG00000255539, SHANK2-AS3, ENSG00000254924, KRTAP5-11, RNU7-105P, ARAP1-AS2, AP002761.2, ENSG00000255136, AP001972.1, ENSG00000255326, ENSG00000255280,
PPP1R1AP1, ENSG00000254988, ENSG00000224829, MIR4300HG, RPL9P22, ENSG00000254502, ENSG00000279248, ENSG00000279697, CDONP1, LOC124900309, NAALAD2, ENSG00000278953, VSTM5, AP000779.1, MIR1260B, MIR3920, CFAP300, MMP27, LOC100421658, MMP10, ENSG00000287245, ENSG00000224776, ENSG00000290078, LOC124902752, ARHGAP20,
LOC100132078, MIR34C, MIR34B, RNU6-893P, IL18, BCO2, ANKK1, AP002840.1, RNU6-1107P, ENSG00000246100, ENSG00000271412, AP000757.2, FXYD6, FXYD6-FXYD2, AP001267.4, ENSG00000263873, ENSG00000271022, ENSG00000254935, RPL34P23, VWA5A, NRGN, PKNOX2, PKNOX2-DT, ENSG00000257271, KIRREL3,
LOC101929473, LINC02725, ENSG00000255369, NFRKB, ENSG00000237612, NTM, ENSG00000279711, JAM3, ENSG00000254481, ENSG00000254616, B3GAT1, ENSG00000249028, CACNA2D4, AC005293.1, NRIP2, ENSG00000250770, CRACR2A, ENSG00000283138, CCND2-AS1, TAPBPL, CD27-AS1, LPAR5, ZNF384, ENSG00000289303, P3H3,
ATN1, C1RL, C1RL-AS1, ENSG00000256817, SLC25A39P2, AC023790.2, LOC105369668, H4C16, AC007655.2, MGST1, ENSG00000256879, SPX, ENSG00000255921, LINC02909, AC019209.3, ENSG00000256640, FAR2-AS1, OVCH1, RPL13AP22, AC048344.4, ST13P9, ENSG00000257718, ABCD2, REDIC1, AC090630.1,
MIR7851, ENSG00000257114, LOC400026, DBX2, ENSG00000257319, MIR4698, ENSG00000257906, ENSG00000257985, AC004801.5, ENSG00000257885, ENSG00000279875, AC117498.1, ENSG00000271547, DRC2, KCNH3, AC020612.4, FAIM2, MIR1293, TMPRSS12, RN7SL519P, TFCP2, AC068987.3, ACVRL1, TAMALIN, AC025259.1,
KRT7, ENSG00000257830, ENSG00000287051, ENSG00000258036, LOC122455340, AC076968.1, HOXC8, HOXC5, MIR615, CMARR, NEUROD4, OR6C74, LOC124902940, ENSG00000257384, NABP2, MYO1A, NXPH4, GLI1, MARCHF9, AVIL, ENSG00000257953, LOC101927608, LINC03235, AVPR1A, ENSG00000279444,
AC079866.2, AC025576.2, RNU5A-7P, LINC02231, ENSG00000256083, RNA5SP362, GRIP1, RAB11AP2, ENSG00000256077, ENSG00000256708, ENSG00000257818, GLIPR1L1, AC121761.2, LNCOG, NAV3, AC027288.1, AKIRIN1P1, MYF5, LRRIQ1, TSPAN19, ENSG00000258128, AC010201.2, CCER1, AC123512.1, AC138123.1,
CRADD-AS1, MIR7844, AC007656.2, MIR1251, MIR4303, RNU6-101P, RPL9P24, ENSG00000289557, ENSG00000257129, WSCD2, ENSG00000257221, ENSG00000241286, MYL2, ENSG00000258373, ENSG00000257624, MIR1302-1, SDSL, AC026765.2, ENSG00000258018, AC026367.3, LINC02440, LOC105370024, ENSG00000256311, TMEM233, RN7SKP197,
ENSG00000239881, AC069234.1, HNF1A-AS1, ENSG00000256963, LOC128125816, ENSG00000279071, DHX37, ENSG00000249345, AC079949.1, AC079949.5, AC068787.4, AC135388.1, ENSG00000256906, ENSG00000279581, RPS6P21, AC148477.10, ENSG00000279023, AC148476.1, RPL23AP67, ENSG00000235876, TPTE2, ENSG00000215572, ENSG00000289235, AL512652.1, ENSG00000233780,
ENSG00000289860, LINC00540, ENSG00000234685, ENSG00000262619, RPLP1P13, LSP1P1, AL159978.1, USP12, ENSG00000289302, ALOX5AP, ANKRD26P4, ENSG00000229715, ENSG00000215515, KL, ENSG00000230300, AL138999.1, ENSG00000276569, ENSG00000233821, ENSG00000235285, ENSG00000139656, ENSG00000280357, ENSG00000225727, TSC22D1-AS1, LOC105370185, LINC01198,
CTAGE10P, RNY4P30, SERPINE3, RPS4XP16, RNU6-65P, TMEM272, ENSG00000285444, ENSG00000225510, LINC00558, PCDH20, PCDH9, RPS10P21, KLF12, ENSG00000235532, AL353660.1, SCEL, MIR3665, POU4F1, LINC01038, AL158064.1, SLITRK1, GPC5, CLDN10-AS1, DZIP1, OXGR1,
GAPDHP22, CCR12P, ENSG00000289454, ABHD13, LIG4, ENSG00000279965, COL4A2, COL4A1, MIR8073, AL442128.2, SPACA7, RASA3, AL355075.6, SLC39A2, LOC101929718, AL161668.4, RNASE7, RNASE8, TRAV41, TRDV3, TRAJ58, TRAJ57, TRAJ7, LOC105370705, RNU6-1138P,
PPP1R3E, ENSG00000259334, LTB4R2, RPS27AP4, LINC02282, LINC02281, ENSG00000258493, ENSG00000289098, TRAPPC6B, ENSG00000286123, DOCK11P1, RPL13AP2, ENSG00000258491, RNU6-1291P, NID2, LINC02331, RPL7AP4, RPL13AP3, OTX2, ENSG00000258776, CCDC198, LRRC9, AL133299.1, ENSG00000258896, SIX6,
MNAT1, PRKCH-AS2, LINC03033, LINC01303, SYT16, ENSG00000258956, GCATP1, AL122035.2, PPP1R36, AL049869.2, MAX-AS1, LOC100420096, AL157997.1, RN7SL108P, AL133313.1, CCDC177, LOC124900353, LOC646548, ENSG00000270610, ENSG00000259033, ENSG00000274397, MED6, ENSG00000258930, AC004817.1, ENSG00000269945,
LOC124903342, AC005280.1, AC005280.2, ENSG00000285006, HEATR4, SYNDIG1L, AC013451.2, ENSG00000258740, RPL22P2, ENSG00000201384, AL136040.2, LINC01148, TTC7B-AS1, AL121839.2, COX8C, OTUB2, IFI27, LOC105370635, ENSG00000259084, TCL1A, RPL23AP10, LINC02325, ENSG00000278990, AL162151.1, BCL11B,
ENSG00000258620, MIR4309, LINC00605, ENSG00000270705, RAP2CP1, MIR4710, IGHA2, IGHG2, ENSG00000253755, IGHG1, IGHJ4, IGHJ5, IGHJ1, IGHD7-27, ENSG00000289536, IGHD5-18, IGHD5-5, FAM30A, ENSG00000254279, IGHV1-14, IGHV3-15, ENSG00000238275, ENSG00000276210, IGHVIII-26-1, IGHV3-30,
IGHVIII-38-1, IGHV1-46, IGHV3-49, IGHVIII-67-3, IGHV3-72, IGHVIII-82, ENSG00000258463, NBEAP4, NDN, RNA5SP390, LINC02346, GABRG3, OCA2, LCIIAR, ENSG00000260174, TRPM1, GJD2, GJD2-DT, ENSG00000280396, NUTF2P6, ENSG00000288808, ENSG00000259269, RPLP0P10, INAFM2, PHGR1,
DISP2, ENSG00000289148, BAHD1, RHOV, ENSG00000274798, DLL4, AC039056.2, PLA2G4E, CAPN3, ENSG00000260282, ENSG00000224677, MIR1282, ENSG00000185607, ENSG00000259342, AC091074.3, AC092078.1, AC022467.1, MIR4716, AHCYP7, SCG3, AC090970.1, BCL2L10, LOC107983981, ENSG00000259301, AC090651.1,
ALDH1A2, LIPC, ENSG00000259370, LOC124900364, MEGF11, RPL9P25, SKOR1-AS1, ENSG00000261702, SPESP1, SPESP1-NOX5, ENSG00000235420, INSYN1, CCDC33-AS1, TRCG1P, CSPG4, ENSG00000187812, ENSG00000291009, AC027243.1, ENSG00000260776, ENSG00000290665, ENSG00000290666, ADAMTS7P3, CHRNA3, ENSG00000285974, CPEB1,
ENSG00000259707, TM6SF1, AC024270.5, UBE2Q2P7, AC136698.1, ENSG00000290688, UBE2Q2P12, LOC102724135, ENSG00000259630, ENSG00000259375, AC021739.2, MED28P6, NTRK3-AS1, ENSG00000279708, LOC105371031, ANPEP, ZNF710-AS1, ENSG00000259685, ENSG00000228998, MAN2A2, ENSG00000288991, ENSG00000258785, ENSG00000287950, NOP35P1, ENSG00000259320,
LINC02351, FAM169BP, SYNM, ENSG00000259475, ENSG00000259356, OR4F15, OR4F13P, MIR6859-4, HBZ, RGS11, ENSG00000261691, RHBDL1, MSLN, ENSG00000279930, NME3, MEIOB, SNORA64, BRICD5, PRSS21, PRSS30P, MMP25, OR1F1, ZNF597, MIR6126, C16orf96,
RN7SL850P, AC026458.2, ENPP7P14, RBFOX1, AC018767.1, AC087190.2, CIITA, LOC105371083, BCAR4, ENSG00000175604, LOC124900383, AC131391.1, ENSG00000262097, PARN, BMERB1, AC026401.1, ENSG00000241067, AC138811.1, TMC5-AS1, GDE1, GPR139, ACSM3, OTOA, LCMT1-AS2, ENSG00000261419,
AC009093.4, ENSG00000280893, AC106782.5, ORAI3, ENSG00000280132, ENSG00000261834, RARRES2P5, RARRES2P6, RARRES2P9, C2orf69P4, ENSG00000214581, AC018558.1, AC092325.1, RNA5SP408, RNA5SP409, ENSG00000261084, ENSG00000260909, HDIP1, ENSG00000259983, ABCC12, N4BP1, ENSG00000289119, CBLN1, AC007610.2, AC137494.1,
HNRNPA1L3, TOX3, ENSG00000280392, IRX6, MMP2, SLC6A2, CES1, ENSG00000261439, AC009102.4, ENSG00000260549, MT1G, AC023825.2, ENSG00000279019, DOK4, ADGRG3, CFAP263, PHAF1, TRADD, AC027682.5, TMED6, COG4, SF3B3, MTSS2, CALB2, CHST4,
AC009087.1, KRT18P18, HCCAT5, AC009163.4, AC025287.3, ENSG00000287194, VAT1L, WWOX-AS2, ENSG00000280274, AC099313.1, ARLNC1, ENSG00000278985, ENSG00000279476, SLC38A8, WFDC1, ATP2C2-AS1, AC025280.2, AC133540.1, LINC00917, FOXF1, LINC02188, AC010536.2, SLC7A5-AS1, AC135782.3, LINC00304,
CMPK1P2, PRDM7, LOC101927727, PRPF8, AC130343.2, RTN4RL1, METTL16, SPATA22, ASPA, SPNS3, AC118754.2, ZMYND15, CXCL16, ZFP3, ZFP3-DT, ENSG00000262855, AC004706.1, MIR4520-1, MIR4520-2, ALOX12P2, ENSG00000267047, ENSG00000267532, BCL6B, YBX2, GPS2,
TNFSF12, TNFSF12-TNFSF13, TNFSF13, AC016876.3, ENSG00000280046, TRAPPC1, ALOX12B, MIR4314, ENSG00000288993, SLC25A35, GSG1L2, ENSG00000289964, ENSG00000263648, AC005244.2, MYOCD, AC005224.1, ENSG00000233966, ENSG00000239203, LRRC75A, ENSG00000235554, RNASEH1P2, CCDC144A, ENSG00000266302, LINC03227, ACTG1P24,
ENSG00000280198, MYO15A, AC127537.1, TRIM16L, ENSG00000262074, SLC47A1, SLC47A1P1, RN7SL426P, NATD1, ENSG00000264245, ENSG00000266050, ENSG00000266885, TBC1D3P5, AC002094.4, ENSG00000279532, H3P41, PIPOX, TBC1D29P, EVI2A, RN7SL45P, RHBDL3, ENSG00000287506, ENSG00000266718, TBC1D3H, LHX1-DT,
AC243571.2, DDX52, HNF1B, MRPL45, LOC101929494, SRCIN1, AC091178.2, ENSG00000280177, STARD3, ENSG00000278918, ENSG00000266208, GJD3, TOP2A, TNS4, KRT10-AS1, KRT20, KRTAP3-3, ENSG00000248807, TBC1D3P7, ENSG00000108516, ZNF385C, C17orf113, DHX58, KCNH4, ATP6V0A1,
LOC124904137, RNU6-470P, ENSG00000261514, LSM12, G6PC3, AC003043.2, RNU6-453P, RN7SL258P, EFTUD2, DNAAF19, MIR6783, C1QL1, LINC02210, LINC02210-CRHR1, ENSG00000228782, ENSG00000291120, TBX21, IGF2BP1, AC091133.3, ENSG00000240995, SPATA20, AC021491.3, RPL5P33, CA10, ENSG00000263252,
ENSG00000229590, MPO, LOC124904154, RN7SL716P, AC091059.1, DHX40P1, TBC1D3P1, MIR4737, WFDC21P, ENSG00000280852, LOC100996660, ENSG00000267678, ENSG00000266943, AC005856.1, AC005746.1, LOC100996361, AC006270.1, ACE, CSHL1, PRR29, ENSG00000265298, ENSG00000272400, LRRC37A16P, ENSG00000267472, AC007780.1,
LINC01482, FAM20A, ABCA9-AS1, KCNJ16, ENSG00000228639, LINC01152, SLC39A11, AC103809.1, ENSG00000236770, OTOP3, ARMC7, TMEM94, MYO15B, RECQL5, SAP30BP, AC087289.1, TRIM47, SNORD1C, LINC00868, RNU4-47P, AC111182.2, RN7SL454P, AC233701.1, ENPP7, RENO1,
ENSG00000289913, BAHCC1, ANAPC11, ALYREF, NPB, SIRT7, MILIP, PYCR1, AC129510.2, AC132872.2, SECTM1, TEX19, ENSG00000263063, ZNF750, AC144831.1, AP000915.2, COLEC12, LINC01895, GAPLINC, DLGAP1, LRRC30, AP001381.1, ENSG00000267371, ENSG00000267773, LOC107985122,
AP005131.4, MIR4526, ENSG00000279962, ENSG00000265015, AC091043.1, RBBP8-AS1, CABYR, PSMA8, AQP4, RN7SKP44, ENSG00000280380, ENSG00000267642, RPL17P45, MIR4319, SLC14A1, PSTPIP2, AC018931.1, SNORD58A, ACAA2, SCARNA17, ENSG00000252139, AC091044.1, RPLP0P12, CDH20, AC090409.1,
LOC101927404, MIR5011, DSEL-AS1, ENSG00000264040, SOCS6, ENSG00000266304, ENSG00000265352, AC090398.1, AC090398.2, ENSG00000264116, CCND3P2, GALR1, ENSG00000279637, SPMAP2, ENSG00000267036, MIR3187, AZU1, PRTN3, MEX3D, AC005256.1, CSNK1G2, ENSG00000267180, LINC01775, GNA15, ENSG00000279599,
CREB3L3, ENSG00000267980, ENSG00000267408, ZNRF4, RFX2-AS1, ENSG00000267299, ENSG00000284490, TNFSF14, VAV1, ARHGEF18, ENSG00000267852, KANK3, ENSG00000267986, ADAMTS10, ZNF559, ZNF559-ZNF177, ZNF561, ZNF561-AS1, ENSG00000291231, ENSG00000266950, SHFL, ENSG00000267303, ENSG00000267174, EPOR, ENSG00000257355,
ZNF878, ENSG00000214189, ENSG00000290812, ZNF136, SNORD41, JUNB, ZSWIM4, MIR181D, MIR181C, PODNL1, ADGRL1, ENSG00000267147, ENSG00000269787, SLC1A6, ENSG00000268564, MIR6795, AC004597.1, ENSG00000289333, F2RL3, USE1, ABHD8, SLC27A1, SNORA68, ENSG00000269145, PIK3R2,
FKBP8, PBX4, ZNF506, ENSG00000267581, ZNF682, ZNF826P, ZNF737, MTDHP2, ZNF257, ZNF98, AC011516.1, LINC01233, ZNF492, AC024563.1, ZNF99, ENSG00000269471, ENSG00000275201, LOC124904682, AC007786.4, ENSG00000267611, AC008738.6, WTIP, ENSG00000267767, AC002128.1, ATP4A,
HAUS5, HAUS5-DT, UPK1A, AC074138.1, ENSG00000291089, RN7SL663P, MAP4K1-AS1, CAPN12, RINL, AC010605.1, IFNL1, SELENOV, ENSG00000187534, TTC9B, CYP2T1P, AC243967.3, ZNF526, CEACAM1, ENSG00000230558, LYPD5, CEACAM16, ENSG00000236807, LOC124900431, RELB, KLC3,
RSPH6A, IGFL1P2, CCDC8, PNMA8A, DACT3, DACT3-AS1, BBC3, EHD2, NOP53, KDELR1, MAMSTR, RASIP1, PLEKHA4, AC026803.2, LHB, ENSG00000267685, FLT3LG, ENSG00000273189, TSKS, FUZ, IZUMO2, MYH14, C19orf81, SHANK1, ENSG00000268889,
ENSG00000269580, ZNF613, ZNF836, ENSG00000267827, AC010320.1, ZNF880, LOC137778871, ZNF765, ENSG00000270347, NLRP12, CACNG6, ENSG00000225370, NCR1, ENSG00000267265, MIR7975, GARIN5B, LINC01864, ZNF835, USP29, ZNF264, AURKC, ZIK1, ZNF154, ZNF671, ZNF814,
A1BG-AS1, ENSG00000233684, LINC01875, ENSG00000223751, PXDN, AC010907.1, AC010729.2, ENSG00000232044, ENSG00000225642, ENSG00000289033, LOC124906144, AC092687.2, AC092687.1, RNA5SP84, CDK8P1, NTSR2, MIR3681HG, LINC00276, LRATD1, AC010745.2, CYRIA, MSGN1, RNA5SP86, TDRD15, LINC01884,
FKBP1B, FAM228A, LOC105374328, ENSG00000289567, TRIM54, FNDC4, SPDYA, AC097724.1, LBH, ENSG00000235997, LINC03063, AC009229.1, AC016995.1, ENSG00000271443, ENSG00000235586, CDKL4, SLC8A1, ENSG00000278957, ENSG00000239332, ELOBP3, NRXN1-DT, LOC105369165, ENSG00000289627, CCDC88A, CFAP36,
ENSG00000271115, ENSG00000233891, PAPOLG, RN7SL51P, ENSG00000279485, CNRIP1, ANTXR1, AC092431.1, AC016700.3, ENSG00000228034, ENSG00000289327, LOC105374802, TLX2, M1AP, EVA1A, CTNNA2, ENSG00000182814, LINC01964, GNLY, ENSG00000287628, CHMP3-AS1, THNSL2, SPMIP9, ENSG00000291142, ENSG00000233105,
AC008268.1, ANKRD36C, AC021188.1, ZAP70, CNGA3, AC092675.2, LYG2, AC092667.1, LINC01104, ENSG00000230140, RFX8, SLC9A4, ENSG00000231723, MRPS9-AS1, ENSG00000235522, EDAR, ACOXL-AS1, FBLN7, ENSG00000236555, IL37, RABL2A, RPL23AP7, DPP10, DPP10-AS1, LOC102723413,
AC009303.3, SCTR, GLI2, LOC124907880, TFCP2L1, ENSG00000270815, ENSG00000235491, NIFKP9, GPR17, LINC01856, ENSG00000231240, MED15P5, ARHGEF4, ARHGEF4-AS1, AC011243.1, AC092623.1, MIR128-1, KYNU, LINC01911, AC097448.1, AC009487.3, SNORA70F, ENSG00000224331, CTAGE14P, ENSG00000213981,
CYBRD1, ENSG00000230104, ENSG00000213148, ENSG00000280414, CIRSR, SCRN3, ENSG00000289349, HOXD9, ENSG00000218175, AC019080.5, ENSG00000237298, AC009948.2, KRT18P29, LOC100419812, AC073973.1, LINC01825, RN7SL820P, RNY4P34, ENSG00000290906, CATSPERT, ENSG00000289026, ENSG00000225216, ZDBF2, LOC100420775, SNORA70I,
RPL10P6, MARCHF4, IGFBP5, PLCD4, CFAP65, ZFAND2B, SLC4A3, ENSG00000231802, AC093843.2, RPL23AP28, DAW1, ENSG00000183514, RN7SKP283, PID1, AC017104.1, NPPC, ENSG00000275157, ALPG, ENSG00000204121, AC114812.2, ENSG00000279809, RNU1-31P, LOC105373953, RBM44, RAMP1,
ENSG00000279484, AC124861.1, CROCC2, ANO7, FARP2, AL034548.1, C20orf96, SCRT2, ENSG00000270299, TMEM74B, OXT, AL109976.1, ENSG00000288577, ADAM33, AL139350.1, SHLD1, CHGB, PLCB1-IT1, AL158042.1, ENSG00000230990, AL161938.1, ENSG00000235698, LOC102606466, AL133331.1, ENSG00000227563,
RNU6-1159P, PCSK2, AL359511.3, ENSG00000202260, ENSG00000237259, ENSG00000236474, ENSG00000289431, ENSG00000278410, BBLNP1, LINC00261, ENSG00000230400, LOC124904963, CST12P, CST9LP2, CST9, ENSG00000286117, LOC284798, AL121772.2, RN7SL594P, ENSG00000175170, MIR663A, ENSG00000283123, DUX4L35, LOC110467522, RNA5SP532,
FAM242A, ENSG00000236121, MIR1825, PUDPP3, BPIFA4P, RPS2P1, ENSG00000219608, KIAA1755, ENSG00000285144, LOC149684, LBP, ADIG, ENSG00000289012, ENSG00000229976, ENSG00000232493, NEFHP2, ENSG00000168746, KCNS1, ENSG00000233352, LOC105372630, PLTP, CD40, CDH22, AL133520.1, TP53RK,
ENSG00000271784, MIR3616, RNU6-497P, AL354813.1, ENSG00000289072, AL137078.1, AL049541.2, ENSG00000277967, PTGIS, MIR1302-5, ENSG00000241721, ENSG00000185834, CBLN4, ENSG00000235032, LOC112268270, CTCFL, AL354984.1, ENSG00000237121, MIR298, ENSG00000274491, ENSG00000275069, AL389889.1, ENSG00000176659, AL121910.1, ENSG00000289236,
AL354836.1, COL9A3, AL096828.5, SLC2A4RG, ENSG00000289905, ENSG00000279579, ENSG00000270533, LOC105377134, LOC105372738, AF127577.3, BTG3, BTG3-AS1, ENSG00000233480, ENSG00000226043, LINC01692, LOC105372753, ADAMTS5, ENSG00000223799, IL10RB, ENSG00000289939, RPL3P1, AP001043.1, ENSG00000235808, DSCAM, AP001619.1,
ENSG00000289546, AIRE, AP001062.3, ENSG00000228709, KRTAP10-2, KRTAP10-4, KRTAP10-6, KRTAP12-2, KRTAP12-5P, ITGB2-AS1, BX322557.1, ENSG00000289448, AL133493.2, AJ011931.2, COL6A2, ENSG00000227438, CECR2, ENSG00000093100, MIR648, ENSG00000235617, DGCR5, TBX1, MIR3618, AC006547.2, AC007731.3,
ENSG00000276427, IGLVV-58, IGLV1-51, IGLV7-43, IGLV3-32, ENSG00000253913, IGLC2, DERL3, SNRPD3, SGSM1, ASPHD2, MN1, HORMAD2, HORMAD2-AS1, AC004832.4, AC005005.3, RNF185, MIR3928, ENSG00000227813, ENSG00000237439, SLC5A4-AS1, MIR6069, MCM5, TXN2, CSF2RB,
ENSG00000235237, RAC2, CDC42EP1, ENSG00000100101, NOL12, PICK1, CSNK1E, TPTEP2-CSNK1E, CBX6, APOBEC3F, LOC101927202, CBX7, RPS19BP1, GRAP2, MCHR1, EP300, MIR1281, PMM1, SERHL2, RRP7BP, PARVG, RPS10P31, MIR3619, LINC00898, EPIC1,
AL022328.3, MAPK12, MIOX, KLHDC7B-DT, ENSG00000289947, U62317.3, CHL1, ENSG00000224318, LINC01266, DNAJC19P4, AC023483.1, GRM7, AC066585.1, OXTR, IL17RE, PRRT3, ENSG00000180385, ENSG00000236062, AC090952.2, LINC02011, ENSG00000224728, DAZL, KAT2B, ZNF385D-AS2, ENSG00000238225,
ENSG00000213871, LRRC3B, ENSG00000225386, ENSG00000271943, ENSG00000272282, GADL1, TRIM71, ENSG00000235424, KRT8P18, ENSG00000284669, ENSG00000232354, ZNF445, ZNF660, SLC6A20, ENSG00000288720, RTP3, ENSG00000270441, UBA7, SEMA3F-AS1, ENSG00000232352, HYAL1, ZMYND10, C3orf18, DOCK3, MIR4787,
GRM2, NEK4, STIMATE, STIMATE-MUSTN1, AC097015.1, CACNA1D, CACNA2D3-AS1, SNRPB2P1, PTPRG, ENSG00000237456, FEZF2, RN7SL863P, LINC00698, KRT8P35, PSMD6-AS1, LINC00994, ENSG00000241101, SAMMSON, GXYLT2, ENSG00000242953, AC017015.2, CADM2, ENSG00000243915, HTR1F, LOC105377198,
ENSG00000232830, ENSG00000241754, TRAT1, MORC1, ZBED2, CD200R1P1, ZBTB20-AS1, MIR198, POLQ, CCDC14, ENSG00000244286, 7SK, ENSG00000280042, YTHDF3P1, LOC105374312, ENSG00000284660, ENPP7P4, ROPN1B, ALG1L1P, PRR20G, ABTB1, RNU2-37P, DNAJB8-AS1, DNAJB8, LINC01565,
LOC124900558, CFAP92, H1-8, CARMIL2P1, RNY3P13, LOC124906340, COL6A6, RN7SKP212, ENSG00000250129, RNU6-678P, RAB6B, ENSG00000243832, AC016931.1, SOX14, PRR23B, ENSG00000249290, ENSG00000249540, ENSG00000249986, PLSCR2, CPB1, TM4SF18-AS1, WDR70P1, ENSG00000282502, ENSG00000289086, P2RY14,
IGSF10, ENSG00000239941, ARHGEF26-AS1, ENSG00000240048, RN7SKP46, ENSG00000241723, RARRES1, AC092943.2, LINC01192, LOC105374191, SLITRK3, ENSG00000244321, MIR551B, AC078795.3, LRRC34, LRRIQ4, ENSG00000244193, SLC7A14, LOC102724479, GHSR, ENSG00000240429, LOC124906348, RN7SL229P, ENSG00000241473, FLYWCH1P1,
AC083801.2, LAMP3, ENSG00000233885, DGKG, FLJ42393, TP63, ENSG00000237653, GP5, AC233280.1, TM4SF19, ENSG00000273331, ENSG00000273179, AL136360.2, NSG1, ENSG00000280310, CYTL1, LINC01587, ENSG00000288588, LOC389199, GMPSP1, ENSG00000258507, ENSG00000251296, NKX3-2, LINC00504, ENSG00000286280,
RPL31P25, KCNIP4, ENSG00000248444, STIM2, ENSG00000250038, AC016687.2, LOC651644, ENSG00000249863, AC079921.2, ENSG00000249216, ENSG00000251334, RN7SKP30, RPL17P20, SPINK2, CENPC, ENSG00000270228, UGT2B28, ENSG00000250612, RNU6-784P, LOC107986208, NPFFR2, CXCL6, CCDC158, ENSG00000233860, CXCL13,
CFAP299, ENSG00000284516, ABRAXAS1, ENSG00000250546, AC131944.1, ENSG00000289034, GPRIN3, SNCA, MMRN1, RN7SKP248, ENSG00000279013, ENSG00000250655, STPG2, BANK1, ENSG00000251309, MANBA, AC018797.3, CXXC4-AS1, ENSG00000248778, GIMD1, DKK2, COL25A1, PLA2G12A, ALPK1, ZGRF1,
LARP7, SYNPO2, ADAD1, FGF2, LINC00499, MGARP, LOC124900188, AC097658.3, FREM3, ENSG00000249741, HHIP, HHIP-AS1, TMEM184C, ENSG00000251298, ENSG00000235606, MIR3140, SFRP2, PLRG1, FGG, GASK1B, PSME2P3, LOC133332, ENSG00000251171, VEGFC, AGA-DT,
AC093840.2, AC019193.2, LINC02363, TLR3, AC108865.1, TUBB7P, ENSG00000224807, PLEKHG4B, ENSG00000260774, ENSG00000250645, CEP72, ENSG00000249650, ENSG00000248949, AC116351.2, ENSG00000250417, AC091891.1, IRX1, LOC107986400, LOC105374629, ADAMTS16, ADAMTS16-DT, ADCY2, LOC100419318, ENSG00000280373, SEMA5A,
SNHG18, ENSG00000239112, ENSG00000279011, ENSG00000271980, LINC02212, LINC01194, LOC105374655, NENFP3, LOC124900197, LOC391741, ENSG00000250448, LINC02217, ENSG00000274832, ENSG00000214132, CDH18-AS1, LINC02899, ENSG00000245662, ENSG00000251273, ENSG00000253940, AC022447.1, ENSG00000249360, RXFP3, RANBP3L, OFD1P17, RNU7-75P,
LINC02104, PLCXD3, AC034222.2, AC008945.2, AC008808.1, LINC02106, ISL1, MIR581, ARL15, ENSG00000288957, ENSG00000249069, ESM1, CDC20B, MIR449C, PGAM1P1, CDK7, GTF2H2C, ENSG00000251108, ENSG00000242602, ENSG00000250071, ENSG00000248127, RPS2P24, OTP, AC108482.2, ENSG00000254170,
THBS4-AS1, ENSG00000184188, MEF2C-AS2, AC093281.1, ENSG00000213730, NR2F1-AS1, AC099509.2, PCSK1, ENSG00000176183, GIN1, PPIP5K2, RNA5SP189, USP7P1, TSLP, HMGN1P13, ENSG00000251099, ENSG00000243304, CDO1, LVRN, ARL14EPL, FTMT, SNCAIP, ENSG00000272139, LOC107986448, MEGF10
